microRNA set: protein kinase C deactivation (GO:0042313)
Species: Homo sapiens
Database: miEAA, GO Annotations indirect mature

microRNAs (58):
- hsa-miR-1294
- hsa-miR-1279
- hsa-miR-125a-5p
- hsa-let-7g-5p
- hsa-miR-199a-5p
- hsa-miR-5001-3p
- hsa-miR-3680-3p
- hsa-miR-130b-3p
- hsa-miR-130a-3p
- hsa-miR-19a-5p
- hsa-miR-507
- hsa-miR-4727-5p
- hsa-miR-4710
- hsa-miR-98-5p
- hsa-miR-7154-5p
- hsa-miR-3529-5p
- hsa-miR-759
- hsa-miR-450b-5p
- hsa-let-7d-5p
- hsa-miR-1-3p
- hsa-let-7b-5p
- hsa-miR-124-3p
- hsa-miR-33a-5p
- hsa-miR-155-5p
- hsa-miR-4295
- hsa-miR-8060
- hsa-miR-6074
- hsa-miR-3927-3p
- hsa-miR-33b-5p
- hsa-let-7i-5p
- hsa-miR-524-5p
- hsa-miR-1298-5p
- hsa-let-7e-5p
- hsa-miR-433-3p
- hsa-miR-6831-5p
- hsa-miR-557
- hsa-let-7c-5p
- hsa-miR-19b-2-5p
- hsa-miR-670-3p
- hsa-miR-648
- hsa-miR-520d-5p
- hsa-miR-4458
- hsa-miR-301b-3p
- hsa-miR-6738-3p
- hsa-miR-202-3p
- hsa-miR-4328
- hsa-miR-454-3p
- hsa-miR-664a-3p
- hsa-miR-6817-5p
- hsa-miR-4769-3p
- hsa-miR-19b-1-5p
- hsa-miR-4500
- hsa-let-7a-5p
- hsa-miR-6800-5p
- hsa-miR-3666
- hsa-let-7f-5p
- hsa-miR-379-5p
- hsa-miR-301a-3p
